# syncytium formation by cell-cell fusion

Organism: Mus musculus
Source: Gene Ontology annotations
Aspect: biological process
Evidence codes: IBA biological aspect of ancestor; IDA direct assay; IEA electronic annotation; IMP mutant phenotype; ISO sequence orthology

The formation of a syncytium, a mass of cytoplasm containing several nuclei enclosed within a single plasma membrane, by the fusion of the plasma membranes of two or more individual cells.

Genes annotated directly (5):
- Ccng1 (cyclin G1): involved in, ISO
- Izumo1 (izumo sperm-egg fusion 1): involved in, IMP PMID:36394541
- Syna (syncytin a): acts upstream of or within, IDA PMID:15644441; IMP PMID:19564597 | involved in, IBA; ISO
- Synb (syncytin b): acts upstream of or within, IDA PMID:15644441; IMP (occurs in extraembryonic component) PMID:22032925 | involved in, IBA; IEA; ISO
- Vash2 (vasohibin 2): acts upstream of or within, IMP (occurs in syncytiotrophoblast cell) PMID:25184477

Further genes annotated to more specific terms (38):
Adam8, Cacna1s, Nphs1, Myh9, Sh3pxd2a, Tanc1, Ptgfrn, Dock2, Neo1, Pitx2, Mymk, Plekho1, Dyrk1b, Gsk3b, Mymx, Capn2, Cd109, Igfn1, Dcstamp, Cd81, Adamts15, Itgb1, Cav3, Cd44, Sbno2,
Adgrb3, Casp1, Cdon, Ntn3, Fer1l5, Cd9, Myod1, Wnt1, Adamts5, Dock5, Ins2, Tcta, Dock1

Identifier: GO:0000768
Synonyms: syncytium formation by plasma membrane fusion
Parent terms: is a cell-cell fusion
Child terms with annotated genes: myoblast fusion (33); macrophage fusion (2); osteoclast fusion (7)
